Organism: Homo sapiens
Source: ChEA3 tissue library, muscle
Content: genes co-expressed with the factor in samples of this tissue

Co-expressed genes (300):
ZNF280D, ICE2, SHPRH, ANGEL2, ZNF546, ZBTB25, ZNF780B, N4BP2L2, LRIG2, SCAI, CCDC66, ZBTB37, MBD5, KANSL1L, RP11-9J18.1, RP11-1023L17.1, BCLAF3, NHLRC2, DPH6, ZFP14, AGO3, PHC3, UBN2, PIAS2, FMO5,
ZNF441, GABPB2, MDM4, CPLANE1, BAZ2B, FBXL20, HOOK3, GPALPP1, LINS1, RP11-386I23.1, MLANA, ANKAR, PUS10, TRDMT1, SSBP2, HERC2P9, KIAA0825, AC024560.3, RALGAPA1, ZNF527, TPRXL, SNX13, ZNF44, TMEM106B, AP3B2,
ZDHHC21, TYW5, SMAD2, ZNF782, WDR7, ABCC9, EPC1, LRCH3, BRWD1, ZNF780A, VPS13B, ZNF264, AL354822.1, ZNF814, ABRAXAS1, GPLD1, CCDC144BP, TUT4, DLEU1, VPS13C, SLC60A2, ZNF431, TIGD1, ZNF568, RPS6KA5,
TMC2, ZNF605, ZNF506, GPATCH2L, RP11-454F8.2, ELF2, GK5, AC000367.1, SLC25A16, ZNF37A, YTHDC2, RP11-15J10.8, TOGARAM1, KATNAL2, HYKK, PIK3C3, ZNF493, TRIM52, THAP6, SNX29P2, CATSPER2, GPR155, ZNF891, ZNF529, ELK4,
ATAD2B, RP11-453N18.1, ZNF660, INPP5B, ZC3H6, ANKRD36, ZNF577, ZNF283, ZNF573, HYCC2, MAPKAPK5, MLH3, ZNF347, ATG2B, TCF23, AC004076.7, PRDM5, ZNF234, ZNF674, ANKRD36B, MYO9A, CENPC, MIGA1, ZMAT1, ARL17B,
HEMK2, CHD9, ZBTB20, RUFY2, AKAP9, ZNF562, ZNF445, ASH1L, BCAS3, VPS13A, SANBR, BRD10, ZNF791, ANKRD12, LNPEP, PAAF1, DNAI4, CFAP70, SEPSECS, ERVW-1, INO80D, PTH2R, ICA1L, MPV17L, MTPAP,
RP11-484L7.2, NAA25, NAA16, KRABD5, ZNF585A, CLK4, TTC34, ZNF224, POU5F2, ZNF248, DOP1A, ZNF383, DZIP3, ANKLE1, KLF8, RP11-551L14.4, AKR1B15, ZNF233, XPNPEP3, ZNF594, RIF1, AK9, CSPG4P12, LRRC57, MED13,
BLTP1, ZNF440, TAS2R30, SENP6, CCDC171, RP11-124L9.2, CTD-2554C21.2, FRA10AC1, RBM28, CASP10, USP15, ZNF776, GOLGA2P5, RP11-568K15.1, RICTOR, MTO1, ZNF426, MRPL42, XIAP, RP11-111M22.2, SPG11, ALG10B, USP34, RP11-226E21.4, RNPC3,
PCDHGA6, NAIP, ACOT11, KCNB1, WFDC11, CEP350, IKZF2, CTD-2026D20.3, ZNF621, FYB2, ZNF793, TMEM236, FBXL4, PCDHGA8, DDX50P1, YIPF6, DMXL1, RTTN, SLC35E3, ZNF225, PDE6A, MKLN1, BMS1P1, ZNF236, TMEM116,
MTHFD2L, MCM9, PTPRQ, PCCA, CLEC2D, TET2, FAM47E, USP8, RP11-124L9.1, PEX1, PLEKHD1, TBCK, RC3H1, YAF2, GTPBP10, ZNF549, AC074141.3, CFLAR, C4BPB, KMT2C, NOPCHAP1, FAM135A, ZNF844, FBXO15, KRIT1,
TCP11L2, TFDP2, ZNF37BP, SLC14A2, RPAP2, ZNF429, MAP3K2, RP11-307A17.2, SETD2, DGKG, USP49, CMSS1, TDRD3, TPH2, LCLAT1, USP37, LCOR, PGGT1B, GLB1L3, ZNF33A, POC1B, AFG2A, BMPR1A, CHP2, ZNF250,
SERPINA10, PLEKHA1, CLN5, CROCCP3, CCDC30, RNF125, NFX1, ADAM32, CEP95, FNTA, NOL9, C12orf76, DMD, EFCAB5, ZNF774, CEP43, ZNF717, METTL8, ZNF514, ZC3H12D, ZNF382, CD160, DNM3, SMAD4, SCAF11

Transcription factor: CARF (calcium responsive transcription factor)
